Alkuraya-Kucinskas syndrome
Homo sapiens, GenCC gene-disease validity submissions

Identifier: MONDO:0060631

Genes (1):
- BLTP1 (bridge-like lipid transfer protein family member 1): strong (autosomal recessive, Ambry Genetics); strong (autosomal recessive, Genomics England PanelApp); strong (autosomal recessive, Labcorp Genetics (formerly Invitae)) PMID:25558065 PMID:29290337; strong (autosomal recessive, G2P) PMID:25558065 PMID:29290337; 3 more
